Organism: Homo sapiens
Source: ChEA3 tissue library, breast
Content: genes co-expressed with the factor in samples of this tissue

Co-expressed genes (300):
ALMS1, BIRC6, CEP350, ERCC6L2, ZBTB37, ZBED6, ZNF460, USP34, ATAD2B, RBM12B, HERC1, ZNF451, BRWD1, SETX, SMG1, PHC3, VPS13B, ASH1L, ELK4, CEP192, THADA, DDX6, CCSER1, PRR14L, INO80D,
RIF1, UBN2, CHD6, ZNF148, RANBP17, MED13, MAP3K2, DICER1, MDN1, RO60, USF3, HAPSTR1, GAPVD1, ZNF507, MCM9, MDM4, DMXL2, HELZ, PTPN4, ARID2, SBNO1, SMG1P3, GDAP2, RNF169, WDFY3,
USP37, FRYL, PLCG2, SPICE1, BRCA2, ZBTB24, PHF3, SLC2A3P4, SYNE2, ZNF254, AC092881.1, NSD1, ZNF510, RANBP2, KMT2A, NOTCH2NLA, RLIM, ZNF252P, ATXN7, RALGAPA1, ATR, TULP4, CLOCK, TOGARAM1, SMG1P1,
ATG2B, ZNF407, VCPIP1, REV3L, PSMD10P1, SCAF8, TAOK1, SP3, DOCK1, ZNF518A, HECTD1, CREB1, CHD8, MYO9A, ZNF564, RICTOR, ZNF33A, DMXL1, ZNF124, VPS13D, STX17, XRN1, VPS13A, DGKH, ZMYM2,
ZZZ3, TAS2R64P, ZNF91, GAN, FNIP1, LRIG2, ARHGAP12, TET2, USP6NL, BAGE2, MIB1, ZNF292, NR2C2, SCAF11, DYRK1A, ZNF708, RP11-506H20.2, SMG1P4, ZNF736, TAF1, BCLAF1, ICE1, ZNF623, ZNF484, XIAP,
SLF2, MACF1, TRPM7, TMED8, PATJ, TOR1AIP2, AFG2A, INTS6, KLHL11, UBR5, CPLANE1, BLTP1, AGO2, APC, SHPRH, MKLN1, ATF7IP, HIVEP1, ZFX, SIX4, ZNF250, PPP6R3, KIF27, SYDE2, TAS2R50,
PARD6B, PDS5B, ZNF33B, MPHOSPH9, ZNF624, NHLRC2, ZNF12, ZNF260, LRBA, SNX27, TAS2R13, ATM, MON2, ZFYVE16, RBAK, ZNF217, LATS1, INPP4B, PIK3C2A, ZC3H11A, EDDM3CP, TNRC6B, ADGRV1, BNIP3P40, UBR3,
TAS2R19, RBM15, ZNF141, STAM2, PIKFYVE, PHACTR2, SP1, NIN, RP11-1023L17.1, H2AC20, ACVR2B, NAA25, ZNF525, RP11-317B17.4, ZNF808, VPS13C, RP11-767L7.2, NBPF19, TLK2, EPS15, ZNF562, ZNF587B, ZNF398, SENP6, FAM106DP,
TIGD1, PTBP3, LRRC58, TIMM9P2, NIPBL, ATXN1, ZFP30, KDM5B, ZC3H14, BPTF, RP11-553D4.2, WAPL, OTULIN, ZNF286A, PLCB1, PHIP, GPATCH2L, RP5-1049G16.4, CHD1, DCAF16, BTBD7, RP11-767L7.1, N4BP2L2, HELLS, PLLP,
RP11-556O9.4, H1-3, SMCHD1, ZNF644, RP11-274B21.1, TASOR2, INTS2, PUS7L, ZNF480, H4C5, STAG1, NBPF10, ZNF236, SPOPL, ZNF845, ARHGAP5, FANCM, UBE4A, USP15, KANSL1L, TBC1D5, EXOSC6, NRIP1, BMS1P2, MBD5,
GEN1, CHD7, APPBP2, AKAP11, SACK1B, VMA21, CBX5, CLASP2, TTC3, NBEA, TRIP12, NBPF26, RP11-39E3.5, DENND4C, LTN1, KMT2C, AGO3, ZDHHC21, RAPGEF6, DPY19L4, RIMBP3, PTAR1, ZNF730, REST, USP9X,
RC3H2, ZKSCAN1, PHF20L1, RGPD8, BMPR1A, AKAP13, EML4, RP11-473O4.1, MTPAP, ZNF84, H2AC21, GIGYF2, H1-5, USP8, HEATR5B, ZNF572, LNPEP, ZNF160, ZFP62, ATRX, NFAT5, SKIL, ZNF621, PFN1P2, PHLPP2

Transcription factor: MGA (MAX dimerization protein MGA)
